Organism: Homo sapiens
Source: Enrichr library PFOCR Pathways 2023
Set type: genes read from a pathway figure of a published paper
Resource: https://pfocr.wikipathways.org/

Genes (9):
CYLD, RIPK1, RELB, TRAF2, TRAF5, OTUB1, TRADD, TAB2, TAB3

Gene set: PMC7764163 F2
Study: PMC7764163
